# Leukoencephalopathy with vanishing white matter

Organism: Homo sapiens
Source: Enrichr library Rare Diseases AutoRIF ARCHS4 Predictions
Set type: genes associated with a disease
Resource: https://amp.pharm.mssm.edu/geneshot/

Genes (200):
RAB7B, BCL3, CCRL2, LILRB5, EFHD2, SIRPA, MAPKAPK2, FERMT3, LAMP1, PARP12, C1QC, SOCS3, CYTH1, NINJ1, TOM1, CHST11, ADA2, STX11, PLEKHO2, LILRB3, CD4, ZC3H12A, TNIP1, STAT5A, ACOD1,
CD40, MOB3C, TICAM1, CH507-9B2.1, OGFR, MPEG1, OSCAR, TNF, HLA-A, MGAT1, VASP, FOLR2, EMILIN2, GRAMD1A, GPR84, LITAF, CXCL3, CXCL16, PLEKHO1, ABCD1, RELB, NOD2, HELZ2, SLC2A6, HCLS1,
TRIM25, FLVCR2, EHD1, ARHGEF11, TNFRSF14, LGALS9, CYTH4, PPP1R18, HCK, MYO1G, MX2, GM2A, CCR5, PLAUR, SIGLEC1, SLC43A2, RAB35, CTSH, ADORA2A, NFKB1, IFI30, ARHGEF2, CD163, FCER1G, TNFRSF1B,
ADGRE2, GNAI2, SLAMF1, SOCS1, GMIP, ELF4, PTPN1, VAV1, RNASE1, ARRB2, C5AR1, TLR8, GPR132, MMP9, LGMN, VSIG4, SECTM1, IL1RN, CMKLR1, METRNL, RASSF4, STAB1, NPL, LILRB2, CASP5,
TNFAIP2, PILRA, PRKCD, SRC, TBXAS1, GRINA, NCF2, NIPAL4, PIK3R5, TAP1, NCKAP1L, CCR1, FTL, RNF19B, OASL, RPS6KA1, ICAM1, ACP5, DHX58, PFKFB3, IFNGR2, CTSS, GBP2, PIK3AP1, TMEM127,
CREG1, TCIRG1, MYO9B, MSC, NFKB2, TRAF1, SLC15A3, CTSZ, CAPG, CD14, NFKBIE, LILRB4, SOD2, HK3, UNC93B1, IRF5, SQOR, PIM3, CD86, LAPTM5, PSAP, CYBA, CD53, PARP10, CYBB,
LACTB, C3AR1, LYN, PLEKHM2, RAPGEF1, SPI1, ITGAX, IL10RA, CTSB, TPP1, ACSL1, LILRB1, EHBP1L1, MAP2K3, MMP19, AOAH, SIGLEC9, CD274, CTSD, CD68, FMNL1, APOBR, CHMP4B, ELL, CSF1R,
ARAP1, RHOG, SLAMF7, AMPD3, FCGRT, TYROBP, GAK, TYMP, C1QA, STK40, IRAK2, THEMIS2, LCP2, TLR2, GRN, GAA, SBNO2, AP5B1, TNFAIP8, CEBPB, MAN2B1, ARHGAP31, SH3BP1, SPHK1, IER3
